Organism: Drosophila melanogaster
Source: Gene Ontology annotations
Aspect: biological process
Evidence codes: HMP high-throughput mutant phenotype; IMP mutant phenotype; TAS traceable author statement

Genes annotated directly (5):
- glo (glorund): involved in, IMP PMID:19013444
- bai (baiser): involved in, HMP PMID:15166158
- sel (seele): involved in, HMP PMID:15166158
- ea (easter): involved in, TAS PMID:10449356
- wek (weckle): involved in, HMP PMID:15166158

GO term: maternal specification of dorsal/ventral axis, oocyte, germ-line encoded
Polarization of the oocyte along the dorsal-ventral axis, by a gene product encoded by cells of the germ line. An example of this is found in Drosophila melanogaster.
Identifier: GO:0007311
Synonyms: maternal determination of dorsal/ventral axis, oocyte, germ-line encoded; maternal specification of dorsal-ventral axis, oocyte, germ-line encoded; maternal specification of dorsoventral axis, oocyte, germ-line encoded
Parent terms: is a oocyte dorsal/ventral axis specification
